Organism: Homo sapiens
Source: Harmonizome dataset GO Biological Process Annotations 2023
Set type: biological process
Association: gene-biological process associations from curated gene annotations
Measurement: association by literature curation

Genes (41):
ANO1, ATXN3, BAG3, CLPB, DAXX, DHX36, DNAJB1, FGF1, HIKESHI, HMOX1, HSBP1, HSBP1L1, HSF1, HSP90AA1, HSP90AA2P, HSP90AA4P, HSP90AB1, HSP90AB2P, HSP90AB3P, HSP90AB4P, HSPA1A, HSPA1B, HSPA6, HTRA2, IER5,
IL1A, MAPT, PDCD6, PRKACA, RBBP7, SLU7, STUB1, SUMO1, TCIM, THBS1, TPR, TRPV1, TRPV4, VCP, YWHAE, ZFAND1

Set: cellular response to heat
Any process that results in a change in state or activity of a cell (in terms of movement, secretion, enzyme production, gene expression, etc.) as a result of a heat stimulus, a temperature stimulus above the optimal temperature for that organism. (Gene Ontology, GO_0034605)
Link: http://amigo.geneontology.org/amigo/term/GO_0034605
